Relations of Homo sapiens NOVA2 in curated interaction databases, through Pathway Commons

NOVA2 interacts with BRD2 (BioGRID) [PMID 30554943]; BRD3 (BioGRID) [PMID 30554943]; BRD4 (BioGRID) [PMID 30554943]; BRDT (BioGRID) [PMID 30554943]; BRWD3 (BioGRID) [PMID 31753913]; CELF1 (BioGRID) [PMID 29395067]; FOXB1 (IntAct/BioGRID) [PMID 25609649]; FOXP3 (IntAct/BioGRID) [PMID 25609649]; MAPT (IntAct) [PMID 35063084]; NOVA1 (IntAct/BioGRID) [PMID 28514442, 33961781]; RNF4 (BioGRID) [PMID 29180619]; TRIM67 (BioGRID) [PMID 36215168]; ZC3H18 (BioGRID) [PMID 29298432].